GO term: positive regulation of cortisol biosynthetic process
Species: Macaca mulatta
Database: Gene Ontology annotations
Description: Any process that activates or increases the frequency, rate or extent of cortisol biosynthetic process.
Identifier: GO:2000066
Synonyms: positive regulation of cortisol biosynthesis; positive regulation of cortisol formation; positive regulation of cortisol synthesis
Parent terms: is a positive regulation of glucocorticoid biosynthetic process; is a positive regulation of alcohol biosynthetic process; is a regulation of cortisol biosynthetic process
Regulates: positively regulates cortisol biosynthetic process
Aspect: biological process
Evidence codes: IEA electronic annotation

Genes annotated directly (1):
- WNT4 (Wnt family member 4): involved in, IEA
